Loxodonta africana: curated Gene Ontology annotations (part 1 of 3)
Source: UniProt-GOA
Evidence codes: ISS sequence or structural similarity

ATP biosynthetic process (biological process, GO:0006754)
- TGFB1 (Transforming growth factor beta): involved in, ISS

B cell chemotaxis (biological process, GO:0035754)
- GAS6 (Growth arrest-specific protein 6): involved in, ISS

BMP signaling pathway (biological process, GO:0030509)
- BMP2 (Bone morphogenetic protein 2): involved in, ISS

DNA damage response (biological process, GO:0006974)
- CCND1 (Cyclin D1): involved in, ISS

DNA geometric change (biological process, GO:0032392)
- HMGB1 (High mobility group protein B1): involved in, ISS
- HMGB2 (High mobility group protein B2): involved in, ISS
- HMGB3 (High mobility group protein B3): involved in, ISS

DNA topological change (biological process, GO:0006265)
- HMGB2: involved in, ISS

ERK1 and ERK2 cascade (biological process, GO:0070371)
- CTSH (Pro-cathepsin H): involved in, ISS

G protein-coupled opsin signaling pathway (biological process, GO:0016056)
- RHO (Rhodopsin): involved in, ISS

G protein-coupled receptor signaling pathway (biological process, GO:0007186)
- RHO: involved in, ISS

G1/S transition of mitotic cell cycle (biological process, GO:0000082)
- CCND1: involved in, ISS

Rac protein signal transduction (biological process, GO:0016601)
- AIF1 (Allograft inflammatory factor 1): involved in, ISS

T cell activation involved in immune response (biological process, GO:0002286)
- F2RL1 (G-protein coupled receptors family 1 profile domain-containing protein): involved in, ISS

T cell costimulation (biological process, GO:0031295)
- CAV1 (Caveolin-1): involved in, ISS

T cell mediated cytotoxicity (biological process, GO:0001913)
- CTSH: involved in, ISS

absorption of visible light (biological process, GO:0016038)
- RHO: involved in, ISS

actin filament bundle assembly (biological process, GO:0051017)
- AIF1: involved in, ISS

actin filament polymerization (biological process, GO:0030041)
- AIF1: involved in, ISS

activation of plasma proteins involved in acute inflammatory response (biological process, GO:0002541)
- F3 (Tissue factor): involved in, ISS

activation of protein kinase B activity (biological process, GO:0032148)
- GAS6: involved in, ISS

activin receptor signaling pathway (biological process, GO:0032924)
- TGFBR1 (TGF-beta receptor type-1): involved in, ISS

adenosine metabolic process (biological process, GO:0046085)
- ACP3 (acid phosphatase): involved in, ISS

adenylate cyclase-modulating G protein-coupled receptor signaling pathway (biological process, GO:0007188)
- PTGER4 (Prostaglandin E2 receptor EP4 subtype): involved in, ISS

alpha-ketoglutarate transport (biological process, GO:0015742)
- SLC22A6 (Major facilitator superfamily (MFS) profile domain-containing protein): involved in, ISS

amyloid-beta metabolic process (biological process, GO:0050435)
- MME (Neprilysin): involved in, ISS

angiogenesis (biological process, GO:0001525)
- VEGFA (Vascular permeability factor): involved in, ISS

antibiotic metabolic process (biological process, GO:0016999)
- DPEP1 (Dipeptidase): involved in, ISS

apoptotic cell clearance (biological process, GO:0043277)
- TYRO3 (Tyrosine-protein kinase receptor TYRO3): involved in, ISS
- GAS6: involved in, ISS

apoptotic process (biological process, GO:0006915)
- CASP8 (Caspase-8): involved in, ISS

axon guidance (biological process, GO:0007411)
- PTPRO (Receptor-type tyrosine-protein phosphatase O): involved in, ISS

bicarbonate transport (biological process, GO:0015701)
- CFTR (Cystic fibrosis transmembrane conductance regulator): involved in, ISS

bone development (biological process, GO:0060348)
- SULF1 (Arylsulfatase): involved in, ISS

bradykinin catabolic process (biological process, GO:0010815)
- CTSH: involved in, ISS

calcineurin-mediated signaling (biological process, GO:0097720)
- PPP3CB (Serine/threonine-protein phosphatase): involved in, ISS

cardiac epithelial to mesenchymal transition (biological process, GO:0060317)
- TGFB2 (Transforming growth factor beta): involved in, ISS
- TGFBR1: involved in, ISS

cardiac muscle cell proliferation (biological process, GO:0060038)
- TGFB2: involved in, ISS

cardioblast differentiation (biological process, GO:0010002)
- TGFB2: involved in, ISS

cartilage condensation (biological process, GO:0001502)
- SULF1: involved in, ISS

cartilage development (biological process, GO:0051216)
- SULF1: involved in, ISS
- HYAL2 (Hyaluronidase): involved in, ISS
- HYAL1 (Hyaluronidase): involved in, ISS

caveola assembly (biological process, GO:0070836)
- CAV2 (Caveolin-2): involved in, ISS PMID:12633858

caveolin-mediated endocytosis (biological process, GO:0072584)
- MLC1 (Modulator of VRAC current 1): involved in, ISS

cell adhesion (biological process, GO:0007155)
- SULF1: involved in, ISS

cell migration (biological process, GO:0016477)
- TGFB2: involved in, ISS

cell migration involved in sprouting angiogenesis (biological process, GO:0002042)
- VEGFA: involved in, ISS
- GPLD1 (Phosphatidylinositol-glycan-specific phospholipase D): involved in, ISS

cell morphogenesis (biological process, GO:0000902)
- TGFB2: involved in, ISS
- PTPRO: involved in, ISS

cell surface receptor protein tyrosine kinase signaling pathway (biological process, GO:0007169)
- AHI1 (Abelson helper integration site 1): involved in, ISS

cell surface receptor signaling pathway via JAK-STAT (biological process, GO:0007259)
- STAT1 (Signal transducer and activator of transcription): involved in, ISS

cell-cell junction assembly (biological process, GO:0007043)
- FLCN (Folliculin): involved in, ISS
- PKP4 (Plakophilin 4): involved in, ISS

cell-cell junction organization (biological process, GO:0045216)
- TGFB1: involved in, ISS
- TGFB2: involved in, ISS
- TGFB3 (Transforming growth factor beta): involved in, ISS

cellular response to UV-A (biological process, GO:0071492)
- MME: involved in, ISS

cellular response to UV-B (biological process, GO:0071493)
- HYAL2: involved in, ISS
- CRIP1 (Cysteine-rich protein 1): involved in, ISS
- HYAL1: involved in, ISS
- MME: involved in, ISS

cellular response to antibiotic (biological process, GO:0071236)
- CRIP1: involved in, ISS

cellular response to cAMP (biological process, GO:0071320)
- CFTR: involved in, ISS

cellular response to cholesterol (biological process, GO:0071397)
- MLC1: involved in, ISS
- GPLD1: involved in, ISS

cellular response to cytokine stimulus (biological process, GO:0071345)
- MME: involved in, ISS

cellular response to fibroblast growth factor stimulus (biological process, GO:0044344)
- HYAL2: involved in, ISS

cellular response to forskolin (biological process, GO:1904322)
- CFTR: involved in, ISS

cellular response to glucose stimulus (biological process, GO:0071333)
- GAS6: involved in, ISS

cellular response to hypoxia (biological process, GO:0071456)
- PTGIS (Prostacyclin synthase): involved in, ISS
- VEGFA: involved in, ISS

cellular response to insulin stimulus (biological process, GO:0032869)
- GPLD1: involved in, ISS

cellular response to interferon-alpha (biological process, GO:0035457)
- GAS6: involved in, ISS

cellular response to interleukin-1 (biological process, GO:0071347)
- PTGIS: involved in, ISS
- HYAL2: involved in, ISS
- HYAL1: involved in, ISS

cellular response to interleukin-6 (biological process, GO:0071354)
- PTGIS: involved in, ISS

cellular response to oxidative stress (biological process, GO:0034599)
- PPARGC1A (Peroxisome proliferator-activated receptor gamma coactivator 1-alpha): involved in, ISS

cellular response to pH (biological process, GO:0071467)
- HYAL1: involved in, ISS
- GPLD1: involved in, ISS

cellular response to platelet-derived growth factor stimulus (biological process, GO:0036120)
- HYAL1: involved in, ISS

cellular response to starvation (biological process, GO:0009267)
- FNIP1 (UDENN FNIP1/2-type domain-containing protein): involved in, ISS

cellular response to transforming growth factor beta stimulus (biological process, GO:0071560)
- TGFB1: involved in, ISS
- HYAL2: involved in, ISS

cellular response to triglyceride (biological process, GO:0071401)
- GPLD1: involved in, ISS

cellular response to tumor necrosis factor (biological process, GO:0071356)
- CHI3L1 (Chitinase-3-like protein 1): involved in, ISS

cellular response to type II interferon (biological process, GO:0071346)
- AIF1: involved in, ISS

cellular response to vitamin K (biological process, GO:0071307)
- GAS6: involved in, ISS

cellular response to xenobiotic stimulus (biological process, GO:0071466)
- GAS6: involved in, ISS
- PPM1F (Protein phosphatase 1F): involved in, ISS
- GPLD1: involved in, ISS

chloride transmembrane transport (biological process, GO:1902476)
- CFTR: involved in, ISS

chondrocyte development (biological process, GO:0002063)
- SULF1: involved in, ISS
- BMPR1B (Serine/threonine-protein kinase receptor): involved in, ISS

chondrocyte differentiation (biological process, GO:0002062)
- TGFB1: involved in, ISS
- GPLD1: involved in, ISS

cilium assembly (biological process, GO:0060271)
- AHI1: involved in, ISS

collagen fibril organization (biological process, GO:0030199)
- TGFB2: involved in, ISS

complement receptor mediated signaling pathway (biological process, GO:0002430)
- GPLD1: involved in, ISS

creatinine metabolic process (biological process, GO:0046449)
- MME: involved in, ISS

defense response to Gram-negative bacterium (biological process, GO:0050829)
- HMGB2: involved in, ISS

defense response to Gram-positive bacterium (biological process, GO:0050830)
- HMGB2: involved in, ISS

defense response to virus (biological process, GO:0051607)
- F2RL1: involved in, ISS

detection of hypoxia (biological process, GO:0070483)
- TGFB3: involved in, ISS

dichotomous subdivision of terminal units involved in lung branching (biological process, GO:0060448)
- CTSH: involved in, ISS

embryonic digestive tract development (biological process, GO:0048566)
- TGFB2: involved in, ISS

embryonic skeletal system development (biological process, GO:0048706)
- SULF1: involved in, ISS

endochondral bone morphogenesis (biological process, GO:0060350)
- BMPR2 (Bone morphogenetic protein receptor type-2): involved in, ISS
- BMPR1B: involved in, ISS

endoplasmic reticulum organization (biological process, GO:0007029)
- CAV2: involved in, ISS

endothelial cell activation (biological process, GO:0042118)
- TGFBR1: involved in, ISS

endothelial cell chemotaxis (biological process, GO:0035767)
- VEGFA: involved in, ISS

energy homeostasis (biological process, GO:0097009)
- FLCN: involved in, ISS
- PPARGC1A: involved in, ISS

epithelial cell differentiation (biological process, GO:0030855)
- TGFB2: acts upstream of, ISS

epithelial to mesenchymal transition (biological process, GO:0001837)
- TGFB2: involved in, ISS
- BMP2: involved in, ISS

esophagus smooth muscle contraction (biological process, GO:0014846)
- SULF1: involved in, ISS

execution phase of apoptosis (biological process, GO:0097194)
- CASP8: involved in, ISS

extracellular matrix assembly (biological process, GO:0085029)
- TGFB1: involved in, ISS
- GAS6: involved in, ISS

extrinsic apoptotic signaling pathway (biological process, GO:0097191)
- TGFB1: involved in, ISS
- TGFB2: involved in, ISS
- MLLT11 (Protein AF1q): involved in, ISS

eye development (biological process, GO:0001654)
- TGFB2: involved in, ISS

face morphogenesis (biological process, GO:0060325)
- TGFB3: involved in, ISS

forebrain cell migration (biological process, GO:0021885)
- TYRO3: involved in, ISS

fusion of virus membrane with host plasma membrane (biological process, GO:0019064)
- GAS6: involved in, ISS in interaction with taxon 10245

glial cell migration (biological process, GO:0008347)
- TGFB2: involved in, ISS

glial cell-derived neurotrophic factor receptor signaling pathway (biological process, GO:0035860)
- SULF1: involved in, ISS

glomerulus development (biological process, GO:0032835)
- PTPRO: involved in, ISS

glucose metabolic process (biological process, GO:0006006)
- APOD (Apolipoprotein D): involved in, ISS

glycosaminoglycan catabolic process (biological process, GO:0006027)
- HYAL2: involved in, ISS

hair follicle development (biological process, GO:0001942)
- TGFB2: involved in, ISS

heart development (biological process, GO:0007507)
- TGFB2: involved in, ISS
- TGFBR1: involved in, ISS
- BMP2: involved in, ISS

heart induction (biological process, GO:0003129)
- BMP2: involved in, ISS

heart morphogenesis (biological process, GO:0003007)
- TGFB2: involved in, ISS

hematopoietic progenitor cell differentiation (biological process, GO:0002244)
- TGFB1: involved in, ISS

hematopoietic stem cell migration to bone marrow (biological process, GO:0097241)
- GAS6: involved in, ISS

hemopoiesis (biological process, GO:0030097)
- FLCN: involved in, ISS

heparan sulfate proteoglycan metabolic process (biological process, GO:0030201)
- SULF1: involved in, ISS

homocysteine metabolic process (biological process, GO:0050667)
- DPEP1: involved in, ISS

hyaluronan biosynthetic process (biological process, GO:0030213)
- HAS2 (Hyaluronan synthase 2): involved in, ISS

hyaluronan catabolic process (biological process, GO:0030214)
- TGFB1: involved in, ISS
- HYAL2: involved in, ISS
- HYAL1: involved in, ISS

hyaluronan metabolic process (biological process, GO:0030212)
- HYAL1: involved in, ISS

immature B cell differentiation (biological process, GO:0002327)
- FNIP1: involved in, ISS

immune response-regulating signaling pathway (biological process, GO:0002764)
- CTSH: involved in, ISS

in utero embryonic development (biological process, GO:0001701)
- FLCN: involved in, ISS

inflammatory response (biological process, GO:0006954)
- CHI3L1: involved in, ISS
- HYAL1: involved in, ISS
- AIF1: involved in, ISS

inflammatory response to antigenic stimulus (biological process, GO:0002437)
- HMGB2: involved in, ISS

innervation (biological process, GO:0060384)
- SULF1: involved in, ISS

insulin receptor signaling pathway (biological process, GO:0008286)
- GPLD1: involved in, ISS

intracellular pH elevation (biological process, GO:0051454)
- CFTR: involved in, ISS

intracellular protein localization (biological process, GO:0008104)
- AHI1: involved in, ISS

intracellular signal transduction (biological process, GO:0035556)
- FLCN: involved in, ISS
- PPM1F: involved in, ISS
- TGFBR1: involved in, ISS

intrinsic apoptotic signaling pathway (biological process, GO:0097193)
- MLLT11: involved in, ISS

intrinsic apoptotic signaling pathway in response to DNA damage (biological process, GO:0008630)
- FNIP2 (UDENN FNIP1/2-type domain-containing protein): involved in, ISS
- CRIP1: involved in, ISS

kidney development (biological process, GO:0001822)
- SULF1: involved in, ISS
- MME: involved in, ISS

lamellipodium assembly (biological process, GO:0030032)
- PTPRO: involved in, ISS

leukocyte proliferation (biological process, GO:0070661)
- F2RL1: involved in, ISS

limb joint morphogenesis (biological process, GO:0036022)
- SULF1: involved in, ISS

lipid metabolic process (biological process, GO:0006629)
- APOD: involved in, ISS

lung development (biological process, GO:0030324)
- CHI3L1: involved in, ISS

lung vasculature development (biological process, GO:0060426)
- BMP2: involved in, ISS

mRNA stabilization (biological process, GO:0048255)
- VIP (Glucagon / GIP / secretin / VIP family domain-containing protein): involved in, ISS

macrophage differentiation (biological process, GO:0030225)
- VEGFA: involved in, ISS

male meiotic nuclear division (biological process, GO:0007140)
- ASZ1 (Ankyrin repeat, SAM and basic leucine zipper domain-containing protein 1): involved in, ISS

mature conventional dendritic cell differentiation (biological process, GO:0097029)
- F2RL1: involved in, ISS

membrane hyperpolarization (biological process, GO:0060081)
- CFTR: involved in, ISS

membrane protein proteolysis (biological process, GO:0033619)
- CTSH: involved in, ISS

mesenchymal cell differentiation (biological process, GO:0048762)
- TGFBR1: involved in, ISS
- BMP2: involved in, ISS

mesenchyme migration (biological process, GO:0090131)
- ACTC1 (Actin alpha cardiac muscle 1): involved in, ISS
- ACTA2 (Actin alpha 2, smooth muscle): involved in, ISS
- ACTG2 (Actin gamma 2, smooth muscle): involved in, ISS
- ACTA1 (Actin alpha 1, skeletal muscle): involved in, ISS

metanephric mesenchymal cell differentiation (biological process, GO:0072162)
- STAT1: involved in, ISS

metanephric mesenchymal cell proliferation involved in metanephros development (biological process, GO:0072136)
- STAT1: involved in, ISS

metanephros development (biological process, GO:0001656)
- CTSH: involved in, ISS

mitochondrial electron transport, NADH to ubiquinone (biological process, GO:0006120)
- MT-ND4 (NADH-ubiquinone oxidoreductase chain 4): involved in, ISS
- MT-ND2 (NADH-ubiquinone oxidoreductase chain 2): involved in, ISS
- MT-ND6 (NADH-ubiquinone oxidoreductase chain 6): involved in, ISS
- MT-ND5 (NADH-ubiquinone oxidoreductase chain 5): involved in, ISS
- MT-ND3 (NADH-ubiquinone oxidoreductase chain 3): involved in, ISS

mitochondrial fission (biological process, GO:0000266)
- DNM1L (Dynamin-1-like protein): involved in, ISS

mitochondrial respiratory chain complex I assembly (biological process, GO:0032981)
- MT-ND4: involved in, ISS
- MT-ND2: involved in, ISS
- MT-ND6: involved in, ISS
- MT-ND5: involved in, ISS

mitochondrion organization (biological process, GO:0007005)
- CAV2: involved in, ISS

mitotic G1 DNA damage checkpoint signaling (biological process, GO:0031571)
- CCND1: involved in, ISS

monocyte activation (biological process, GO:0042117)
- HYAL2: involved in, ISS

monocyte chemotaxis (biological process, GO:0002548)
- PTPRO: involved in, ISS

monocyte differentiation (biological process, GO:0030224)
- VEGFA: involved in, ISS

multicellular organismal-level water homeostasis (biological process, GO:0050891)
- CFTR: involved in, ISS

necroptotic signaling pathway (biological process, GO:0097527)
- TNF (Tumor necrosis factor): involved in, ISS

negative regulation of DNA-templated transcription (biological process, GO:0045892)
- TGFB1: involved in, ISS
- CAPN3 (Calpain-3): involved in, ISS
- GAS6: involved in, ISS
- PPM1F: involved in, ISS
- BMP2: involved in, ISS

negative regulation of ERK1 and ERK2 cascade (biological process, GO:0070373)
- FLCN: involved in, ISS

negative regulation of Rho protein signal transduction (biological process, GO:0035024)
- FLCN: involved in, ISS

negative regulation of T cell migration (biological process, GO:2000405)
- APOD: involved in, ISS

negative regulation of TOR signaling (biological process, GO:0032007)
- FLCN: involved in, ISS
- FNIP1: involved in, ISS

negative regulation of angiogenesis (biological process, GO:0016525)
- SULF1: involved in, ISS
- STAT1: involved in, ISS

negative regulation of apoptotic process (biological process, GO:0043066)
- CAPN3: involved in, ISS
- AHI1: involved in, ISS
- VEGFA: involved in, ISS

negative regulation of biomineral tissue development (biological process, GO:0070168)
- GAS6: involved in, ISS

negative regulation of blood vessel endothelial cell migration (biological process, GO:0043537)
- TGFB1: involved in, ISS

negative regulation of canonical NF-kappaB signal transduction (biological process, GO:0043124)
- STAT1: involved in, ISS

negative regulation of canonical Wnt signaling pathway (biological process, GO:0090090)
- PTPRO: involved in, ISS

negative regulation of cardiac muscle cell differentiation (biological process, GO:2000726)
- BMP2: involved in, ISS

negative regulation of cell cycle (biological process, GO:0045786)
- TGFB1: involved in, ISS
- BMP2: involved in, ISS

negative regulation of cell growth (biological process, GO:0030308)
- TGFB1: involved in, ISS
- TGFB2: involved in, ISS
- HYAL2: involved in, ISS
- HYAL1: involved in, ISS

negative regulation of cell migration (biological process, GO:0030336)
- SULF1: involved in, ISS
- DPEP1: involved in, ISS

negative regulation of cell population proliferation (biological process, GO:0008285)
- TGFB1: involved in, ISS
- TGFB2: involved in, ISS
- TES (Testin): involved in, ISS
- GPLD1: involved in, ISS
- TGFB3: involved in, ISS

negative regulation of cell proliferation involved in kidney development (biological process, GO:1901723)
- FLCN: involved in, ISS

negative regulation of cell-cell adhesion mediated by cadherin (biological process, GO:2000048)
- TGFB1: involved in, ISS

negative regulation of chondrocyte proliferation (biological process, GO:1902731)
- BMPR1B: involved in, ISS

negative regulation of cytokine production involved in inflammatory response (biological process, GO:1900016)
- APOD: involved in, ISS

negative regulation of dendritic cell apoptotic process (biological process, GO:2000669)
- GAS6: involved in, ISS

negative regulation of endothelial cell apoptotic process (biological process, GO:2000352)
- GAS6: involved in, ISS

negative regulation of endothelial cell proliferation (biological process, GO:0001937)
- SULF1: involved in, ISS
- CAV2: involved in, ISS
- STAT1: involved in, ISS

negative regulation of eosinophil extravasation (biological process, GO:2000420)
- PTGER4: involved in, ISS

negative regulation of epithelial cell proliferation (biological process, GO:0050680)
- TGFB1: involved in, ISS
- TGFB2: involved in, ISS

negative regulation of fat cell differentiation (biological process, GO:0045599)
- TGFB1: involved in, ISS

negative regulation of fibroblast apoptotic process (biological process, GO:2000270)
- GAS6: involved in, ISS

negative regulation of fibroblast growth factor receptor signaling pathway (biological process, GO:0040037)
- SULF1: involved in, ISS

negative regulation of fibroblast migration (biological process, GO:0010764)
- HYAL2: involved in, ISS

negative regulation of focal adhesion assembly (biological process, GO:0051895)
- APOD: involved in, ISS

negative regulation of gene expression (biological process, GO:0010629)
- TGFB1: involved in, ISS
- HMGB2: involved in, ISS

negative regulation of hyaluronan biosynthetic process (biological process, GO:1900126)
- TGFB1: involved in, ISS

negative regulation of inflammatory response (biological process, GO:0050728)
- TYRO3: involved in, ISS
- PTGIS: involved in, ISS
- PTGER4: involved in, ISS

negative regulation of innate immune response (biological process, GO:0045824)
- TYRO3: involved in, ISS

negative regulation of integrin activation (biological process, GO:0033624)
- PTGER4: involved in, ISS

negative regulation of interleukin-1 production (biological process, GO:0032692)
- GAS6: involved in, ISS

negative regulation of interleukin-6 production (biological process, GO:0032715)
- GAS6: involved in, ISS

negative regulation of lipoprotein lipid oxidation (biological process, GO:0060588)
- APOD: involved in, ISS

negative regulation of macrophage cytokine production (biological process, GO:0010936)
- TGFB1: involved in, ISS
- TGFB2: involved in, ISS
- TGFB3: involved in, ISS

negative regulation of metanephric nephron tubule epithelial cell differentiation (biological process, GO:0072308)
- STAT1: involved in, ISS

negative regulation of monocyte chemotactic protein-1 production (biological process, GO:0071638)
- APOD: involved in, ISS

negative regulation of myoblast differentiation (biological process, GO:0045662)
- TGFB1: involved in, ISS

negative regulation of myoblast proliferation (biological process, GO:2000818)
- MSTN (Growth/differentiation factor 8): involved in, ISS

negative regulation of neuron apoptotic process (biological process, GO:0043524)
- TYRO3: involved in, ISS
- PPARGC1A: involved in, ISS

negative regulation of nitric oxide biosynthetic process (biological process, GO:0045019)
- PTGIS: involved in, ISS

negative regulation of oligodendrocyte apoptotic process (biological process, GO:1900142)
- GAS6: involved in, ISS

negative regulation of phosphatidylinositol 3-kinase/protein kinase B signal transduction (biological process, GO:0051898)
- FLCN: involved in, ISS
- HYAL2: involved in, ISS

negative regulation of platelet-derived growth factor receptor signaling pathway (biological process, GO:0010642)
- APOD: involved in, ISS

negative regulation of prostatic bud formation (biological process, GO:0060686)
- SULF1: involved in, ISS

negative regulation of protein import into nucleus (biological process, GO:0042308)
- APOD: involved in, ISS

negative regulation of protein sumoylation (biological process, GO:0033234)
- CAPN3: involved in, ISS

negative regulation of renal albumin absorption (biological process, GO:2000533)
- GAS6: involved in, ISS

negative regulation of satellite cell differentiation (biological process, GO:1902725)
- MSTN: involved in, ISS

negative regulation of skeletal muscle satellite cell proliferation (biological process, GO:1902723)
- MSTN: involved in, ISS

negative regulation of skeletal muscle tissue development (biological process, GO:0048642)
- TGFB1: involved in, ISS

negative regulation of smooth muscle cell proliferation (biological process, GO:0048662)
- APOD: involved in, ISS

negative regulation of smooth muscle cell-matrix adhesion (biological process, GO:2000098)
- APOD: involved in, ISS

negative regulation of synapse maturation (biological process, GO:2000297)
- ARHGEF15 (DH domain-containing protein): involved in, ISS

negative regulation of toll-like receptor signaling pathway (biological process, GO:0034122)
- TYRO3: involved in, ISS

negative regulation of transcription by RNA polymerase II (biological process, GO:0000122)
- FLCN: involved in, ISS
- FNIP1: involved in, ISS
- FNIP2: involved in, ISS
- BMP2: acts upstream of, ISS

negative regulation of triglyceride catabolic process (biological process, GO:0010897)
- GPLD1: involved in, ISS
